# WAY-627570

Organism: Homo sapiens
Source: Probes & Drugs

Targets (6):
- AMPC: biochemical pActivity 5.65
- CYP1A2 (cytochrome P450 family 1 subfamily A member 2): biochemical pActivity 4.4
- CYP2C19 (cytochrome P450 family 2 subfamily C member 19): biochemical pActivity 5.1
- CYP2C9 (cytochrome P450 family 2 subfamily C member 9): biochemical pActivity 4.85
- CYP3A4 (cytochrome P450 family 3 subfamily A member 4): biochemical pActivity 4.45
- FTL (ferritin light chain): biochemical pActivity 4.5
